preaxial polydactyly type IV
Danio rerio, Alliance of Genome Resources disease annotations

A polydactyly that has material basis in heterozygous mutation in the GLI3 gene on chromosome 7p14.

Identifier: DOID:0060985
Synonyms: CP1; crossed polydactyly type 1; crossed polydactyly type I; POLYSYNDACTYLY 4; PPD4; preaxial polydactyly 4
Parent terms: is a autosomal dominant disease; is a Preaxial Polydactyly
Evidence codes: IEA electronic annotation

Associated genes (1):
- gli3 (GLI family zinc finger 3): implicated via orthology, IEA based on GLI3 (Hsa)
